Organism: Arabidopsis thaliana
Source: Gene Ontology annotations
Aspect: biological process
Evidence codes: IMP mutant phenotype

Genes annotated directly (1):
- AT3G14190 (uncharacterized protein): acts upstream of or within, IMP PMID:24506176; IMP PMID:26272661

GO term: positive regulation of maintenance of meiotic sister chromatid cohesion
Any process that increases the extent to which the association between sister chromatids of a replicated chromosome is maintained during a meiotic cell cycle.
Identifier: GO:0034096
Parent terms: is a positive regulation of maintenance of sister chromatid cohesion; is a regulation of maintenance of meiotic sister chromatid cohesion
Regulates: positively regulates maintenance of meiotic sister chromatid cohesion
Child terms with annotated genes: positive regulation of maintenance of meiotic sister chromatid cohesion, centromeric (1)
